Organism: Mus musculus
Source: Alliance of Genome Resources disease annotations
Evidence codes: IEA electronic annotation

Associated genes (15):
- Cdkn2b (cyclin dependent kinase inhibitor 2B): implicated via orthology, IEA based on CDKN2B (Hsa)
- F3 (coagulation factor III, tissue factor): marker via orthology, IEA based on F3 (Hsa)
- Gstt1 (glutathione S-transferase, theta 1): implicated via orthology, IEA based on GSTT1 (Hsa)
- Kmt2e (lysine (K)-specific methyltransferase 2E): marker via orthology, IEA based on KMT2E (Hsa)
- Meis1 (Meis homeobox 1): implicated via orthology, IEA based on CUP9 (Sce)
- Meis2 (Meis homeobox 2): implicated via orthology, IEA based on CUP9 (Sce)
- Meis3 (Meis homeobox 3): implicated via orthology, IEA based on CUP9 (Sce)
- Myc (Myc proto-oncogene, bHLH transcription factor): implicated via orthology, IEA based on MYC (Hsa) | marker via orthology, IEA based on MYC (Hsa)
- Ncam1 (neural cell adhesion molecule 1): marker via orthology, IEA based on NCAM1 (Hsa)
- Plat (plasminogen activator, tissue): marker via orthology, IEA based on PLAT (Hsa)
- Pml: implicated via orthology, IEA based on PML (Hsa)
- Pramel13 (PRAME like 13): marker via orthology, IEA based on PRAME (Hsa)
- Rara (retinoic acid receptor, alpha): implicated via orthology, IEA based on RARA (Hsa)
- Senp7 (SUMO1/sentrin specific peptidase 7): implicated via orthology, IEA based on ULP2 (Sce)
- Zbtb16 (zinc finger and BTB domain containing 16): implicated via orthology, IEA based on ZBTB16 (Hsa)

Disease: acute promyelocytic leukemia
An acute myeloid leukemia characterized by accumulation of promyelocytes in the bone marrow and by a translocation between chromosomes 15 and 17.
Identifier: DOID:0060318
Synonyms: acute myeloblastic leukaemia type 3; acute myeloblastic leukemia type 3; acute myeloid leukaemia M3; acute myeloid leukemia, M3; acute promyelocytic leukaemia; acute promyelocytic leukemias
Parent terms: is a acute myeloid leukemia
